PHAR
Caenorhabditis elegans, Alliance of Genome Resources curated wild-type expression

Phasmid neurons, probably chemosensory

Identifier: WBbt:0004365
Parent terms: is a lumbar right ganglion neuron; is a PHA; part of phasmid right sensillum

Genes expressed here (161):
- che-7: (Nematoda Life Stage, in situ reporter) PMID:19621339
- egl-43 (Zinc finger protein egl-43): (Nematoda Life Stage, immunohistochemistry) PMID:10049362
- gpa-3: (Nematoda Life Stage, in situ reporter) PMID:9055081; (Nematoda Life Stage, in situ reporter) PMID:33378642; 1 more
- che-2: (Nematoda Life Stage, in situ reporter) PMID:10518500
- Y55D5A.1: (Nematoda Life Stage, in situ reporter) PMID:15693946
- srz-1: (Nematoda Life Stage, in situ reporter) PMID:29293491
- arl-6: (Nematoda Life Stage, in situ reporter) PMID:15314642
- pdf-1: (Nematoda Life Stage, in situ reporter) PMID:19686386
- pdf-2: (Nematoda Life Stage, in situ reporter) PMID:19686386
- sru-30: (Nematoda Life Stage, in situ reporter) PMID:29293491
- dkf-1 (Serine/threonine-protein kinase dkf-1): (Nematoda Life Stage, in situ reporter) PMID:16613841
- srx-14: (Nematoda Life Stage, in situ reporter) PMID:29293491
- srg-25: (Nematoda Life Stage, in situ reporter) PMID:29293491
- bra-1: (Nematoda Life Stage, in situ reporter) PMID:11353865
- ift-81: (Nematoda Life Stage, in situ reporter) PMID:17535250
- mec-12: (Nematoda Life Stage, in situ reporter) PMID:36369281
- sul-2: (Nematoda Life Stage, in situ reporter) PMID:33397961
- trpa-1: (Nematoda Life Stage, in situ reporter) PMID:17450139
- str-114: (Nematoda Life Stage, in situ reporter) PMID:29293491
- sru-2 (Serpentine Receptor, class U): (Nematoda Life Stage, in situ reporter) PMID:29293491
- lite-1: (Nematoda Life Stage, in situ reporter) PMID:25640076
- ncr-1: (Nematoda Life Stage, in situ reporter) PMID:15509773
- K07C11.10: (Nematoda Life Stage, in situ reporter) PMID:15693946
- del-4: (Nematoda Life Stage, in situ reporter) PMID:29301909
- kqt-3: (Nematoda Life Stage, in situ reporter) PMID:15797864
- srh-74: (Nematoda Life Stage, in situ reporter) PMID:28108553
- pkc-1: (Nematoda Life Stage, immunohistochemistry) PMID:8132661
- osm-3: (Nematoda Life Stage, in situ reporter) PMID:7714894
- gpa-18: (Nematoda Life Stage, in situ reporter) PMID:33378642
- odr-4: (Nematoda Life Stage, in situ reporter) PMID:9590179; (Nematoda Life Stage, in situ reporter) PMID:24603482
- ceh-20: (L4 larva Ce, expression assay) PMID:32814896
- maph-9: (Nematoda Life Stage, in situ reporter) PMID:15693946
- odr-8: (Nematoda Life Stage, in situ reporter) PMID:24603482
- myrf-1: (Nematoda Life Stage, in situ reporter) PMID:21989027
- srh-270: (Nematoda Life Stage, in situ reporter) PMID:29293491
- srg-13: (Nematoda Life Stage, in situ reporter) PMID:7585938; (Nematoda Life Stage, in situ reporter) PMID:30150774
- str-90: (Nematoda Life Stage, in situ reporter) PMID:29293491
- ser-3: (Nematoda Life Stage, in situ reporter) PMID:17021164
- coq-8: (Nematoda Life Stage, in situ reporter) PMID:16412698
- flp-4: (Nematoda Life Stage, in situ reporter) PMID:15236235
- srw-145: (Nematoda Life Stage, in situ reporter) PMID:29293491
- lin-11: (Nematoda Life Stage, in situ reporter) PMID:33378642; (Nematoda Life Stage, in situ reporter) PMID:9482795
- gpa-11: (Nematoda Life Stage, in situ reporter) PMID:33378642
- ceh-74: (L4 larva Ce, in situ reporter) PMID:32814896
- inx-13: (Nematoda Life Stage, in situ reporter) PMID:19621339
- dop-5: (Nematoda Life Stage, in situ reporter) PMID:27984591
- ceh-48: (L4 larva Ce, in situ reporter) PMID:32814896
- mir-234: (larva Ce, in situ reporter) PMID:31200102; (fully-elongated embryo Ce, in situ reporter) PMID:31200102; 2 more
- dop-6: (Nematoda Life Stage, in situ reporter) PMID:27984591; (Nematoda Life Stage, in situ reporter) PMID:33378642
- npr-5: (Nematoda Life Stage, in situ reporter) PMID:19356718
- srv-27: (Nematoda Life Stage, in situ reporter) PMID:29293491
- ceh-44: (L4 larva Ce, expression assay) PMID:32814896
- jbts-14: (Nematoda Life Stage, in situ reporter) PMID:15693946
- nsy-7: (L4 larva Ce, in situ reporter) PMID:32814896
- srh-130: (Nematoda Life Stage, in situ reporter) PMID:29293491
- ceh-58: (L4 larva Ce, expression assay) PMID:32814896
- ocr-2: (Nematoda Life Stage, in situ reporter) PMID:33378642; (Nematoda Life Stage, in situ reporter) PMID:12160748
- osm-10: (Nematoda Life Stage, immunohistochemistry) PMID:10066248; (Nematoda Life Stage, in situ reporter) PMID:33378642; 1 more
- dyf-3: (Nematoda Life Stage, in situ reporter) PMID:15713455
- gcy-17: (Nematoda Life Stage, in situ reporter) PMID:16547101
- che-3: (Nematoda Life Stage, in situ reporter) PMID:10790327
- pdfr-1: (Nematoda Life Stage, in situ reporter) PMID:18390545; (Nematoda Life Stage, in situ reporter) PMID:23143519
- srd-16: (Nematoda Life Stage, in situ reporter) PMID:15620651
- srz-45: (Nematoda Life Stage, in situ reporter) PMID:29293491
- nlp-7 (Neuropeptide-like protein 7): (Nematoda Life Stage, in situ reporter) PMID:11717458; (Nematoda Life Stage, in situ reporter) PMID:19875417; 1 more
- ceh-100: (L4 larva Ce, expression assay) PMID:32814896
- rgs-3: (Nematoda Life Stage, in situ reporter) PMID:17196529
- ceh-88 (Homeobox domain-containing protein): (L4 larva Ce, in situ reporter) PMID:32814896
- C33A12.4: (Nematoda Life Stage, in situ reporter) PMID:15693946
- srh-15: (Nematoda Life Stage, in situ reporter) PMID:29293491; (Nematoda Life Stage, in situ reporter) PMID:33378642
- goa-1: (Nematoda Life Stage, in situ reporter) PMID:7886454
- srh-218: (Nematoda Life Stage, in situ reporter) PMID:29293491
- srab-8: (Nematoda Life Stage, in situ reporter) PMID:29293491
- pnc-1: (Nematoda Life Stage, in situ reporter) PMID:24753121
- ceh-41: (L4 larva Ce, in situ reporter) PMID:32814896
- sid-3: (Nematoda Life Stage, in situ reporter) PMID:24098140
- ida-1: (Nematoda Life Stage, in situ reporter) PMID:11086294
- srsx-28: (Nematoda Life Stage, in situ reporter) PMID:29293491
- ceh-39: (L4 larva Ce, in situ reporter) PMID:32814896
- gpa-15: (Nematoda Life Stage, in situ reporter) PMID:10192394
- gpc-1: (Nematoda Life Stage, in situ reporter) PMID:33378642
- arrd-4: (Nematoda Life Stage, in situ reporter) PMID:33378642
- lin-41: (Nematoda Life Stage, expression assay) PMID:35622497
- flp-34: (Nematoda Life Stage, in situ reporter) PMID:32576621
- unc-62: (L4 larva Ce, in situ reporter) PMID:32814896
- arl-13: (Nematoda Life Stage, in situ reporter) PMID:15314642
- srh-79: (Nematoda Life Stage, in situ reporter) PMID:33378642; (Nematoda Life Stage, in situ reporter) PMID:29293491
- str-84: (Nematoda Life Stage, in situ reporter) PMID:29293491
- fut-1: (Nematoda Life Stage, in situ reporter) PMID:17369288
- srh-18: (Nematoda Life Stage, in situ reporter) PMID:24782565
- srb-17: (Nematoda Life Stage, in situ reporter) PMID:29293491
- djr-1.2: (Nematoda Life Stage, in situ reporter) PMID:22523093
- sgk-1: (Nematoda Life Stage, in situ reporter) PMID:15068796
- ceh-23: (L4 larva Ce, expression assay) PMID:32814896
- dyf-11: (Nematoda Life Stage, in situ reporter) PMID:15693946
- mks-5: (Nematoda Life Stage, in situ reporter) PMID:21689635
- eat-4: (Nematoda Life Stage, in situ reporter) PMID:33378642; (Nematoda Life Stage, in situ reporter) PMID:24243022
- nlp-14: (Nematoda Life Stage, in situ reporter) PMID:23577128; (Nematoda Life Stage, in situ reporter) PMID:11717458; 1 more
- acc-2: (Nematoda Life Stage, in situ reporter) PMID:26705699
- amx-1: (Nematoda Life Stage, in situ reporter) PMID:28108553
- exc-7: (newly molted young adult hermaphrodite Ce, expression assay) PMID:32550450
- gpa-13: (Nematoda Life Stage, in situ reporter) PMID:10192394; (Nematoda Life Stage, in situ reporter) PMID:33378642
- nekl-1: (Nematoda Life Stage, in situ reporter) PMID:26908619
- flp-15: (Nematoda Life Stage, in situ reporter) PMID:15236235
- sra-14: (Nematoda Life Stage, in situ reporter) PMID:29293491
- srab-11: (Nematoda Life Stage, in situ reporter) PMID:29293491
- sri-26: (Nematoda Life Stage, in situ reporter) PMID:29293491
- tmc-1: (Nematoda Life Stage, in situ reporter) PMID:23364694
- nlp-58: (Nematoda Life Stage, in situ reporter) PMID:33945998
- srh-269: (Nematoda Life Stage, in situ reporter) PMID:29293491
- mapk-15: (Nematoda Life Stage, in situ reporter) PMID:29301909; (Nematoda Life Stage, in situ reporter) PMID:28745435
- inx-19: (Nematoda Life Stage, in situ reporter) PMID:23093425; (Nematoda Life Stage, in situ reporter) PMID:33378642
- ceh-21: (L4 larva Ce, in situ reporter) PMID:32814896
- gcy-12: (Nematoda Life Stage, in situ reporter) PMID:9096403; (Nematoda Life Stage, in situ reporter) PMID:26434723
- osm-9: (Nematoda Life Stage, in situ reporter) PMID:9334401
- srxa-7: (Nematoda Life Stage, in situ reporter) PMID:29293491
- R102.2: (Nematoda Life Stage, in situ reporter) PMID:15693946
- gpa-14: (Nematoda Life Stage, in situ reporter) PMID:10192394
- cnx-1: (Nematoda Life Stage, in situ reporter) PMID:16256074
- zfh-2: (L4 larva Ce, expression assay) PMID:32814896
- tub-1: (Nematoda Life Stage, in situ reporter) PMID:16054097
- sru-12: (Nematoda Life Stage, in situ reporter) PMID:29293491
- ckr-1: (Nematoda Life Stage, in situ reporter) PMID:34766905
- srh-211 (G protein-coupled receptor;Serpentine Receptor, class H): (Nematoda Life Stage, in situ reporter) PMID:29293491
- gpa-6: (Nematoda Life Stage, immunohistochemistry) PMID:15342507
- nphp-1: (Nematoda Life Stage, in situ reporter) PMID:15817158; (Nematoda Life Stage, in situ reporter) PMID:15693946
- ceh-82: (L4 larva Ce, in situ reporter) PMID:32814896
- sre-43: (Nematoda Life Stage, in situ reporter) PMID:29293491
- lad-2: (Nematoda Life Stage, in situ reporter) PMID:33378642
- ceh-30 (Homeobox protein ceh-30): (L4 larva Ce, in situ reporter) PMID:32814896
- npr-1: (Nematoda Life Stage, in situ reporter) PMID:12410311
- ceh-89: (L4 larva Ce, expression assay) PMID:32814896
- ncs-1: (Nematoda Life Stage, in situ reporter) PMID:11343658
- srab-20: (Nematoda Life Stage, in situ reporter) PMID:15618405
- nphp-4: (Nematoda Life Stage, in situ reporter) PMID:15817158; (Nematoda Life Stage, in situ reporter) PMID:15693946
- srsx-29: (Nematoda Life Stage, in situ reporter) PMID:29293491
- peli-1: (Nematoda Life Stage, in situ reporter) PMID:21908398
- unc-103: (Nematoda Life Stage, in situ reporter) PMID:12684455
- hlh-29: (Nematoda Life Stage, in situ reporter) PMID:17258327
- unc-9: (Nematoda Life Stage, in situ reporter) PMID:19621339
- srh-71: (Nematoda Life Stage, in situ reporter) PMID:29293491
- mir-124: (Nematoda Life Stage, in situ reporter) PMID:20176573
- tbb-4: (Nematoda Life Stage, in situ reporter) PMID:20421600
- sre-27: (Nematoda Life Stage, in situ reporter) PMID:29293491
- ceh-14: (Nematoda Life Stage, in situ reporter) PMID:33378642; (Nematoda Life Stage, in situ reporter) PMID:23608457; 2 more
- gpa-1: (Nematoda Life Stage, in situ reporter) PMID:10192394; (Nematoda Life Stage, in situ reporter) PMID:33378642; 1 more
- ceh-19 (Homeobox protein ceh-19): (Nematoda Life Stage, in situ reporter) PMID:23315936; (L4 larva Ce, in situ reporter) PMID:32814896
- ceh-38: (L4 larva Ce, in situ reporter) PMID:32814896
- clhm-1: (Nematoda Life Stage, in situ reporter) PMID:23884934
- srp-2: (Nematoda Life Stage, in situ reporter) PMID:14739286
- snai-1: (Nematoda Life Stage, in situ reporter) PMID:24098140
- srm-2: (Nematoda Life Stage, in situ reporter) PMID:29293491
- tax-6: (Nematoda Life Stage, in situ reporter) PMID:11879652
- dmsr-1: (Nematoda Life Stage, in situ reporter) PMID:28094002
- sra-39: (Nematoda Life Stage, in situ reporter) PMID:15618405
- srx-105 (7TM GPCR serpentine receptor class x (Srx) domain-containing protein): (Nematoda Life Stage, in situ reporter) PMID:33378642; (Nematoda Life Stage, in situ reporter) PMID:29293491
- srd-10: (Nematoda Life Stage, in situ reporter) PMID:29293491
- srb-6: (Nematoda Life Stage, in situ reporter) PMID:7585938; (Nematoda Life Stage, in situ reporter) PMID:33378642; 1 more
- gpa-2: (Nematoda Life Stage, in situ reporter) PMID:9055081
- sri-21: (Nematoda Life Stage, in situ reporter) PMID:29293491
- osm-6: (Nematoda Life Stage, in situ reporter) PMID:9475731
